Gene set: nuclear replisome
Species: Homo sapiens
Database: Harmonizome dataset COMPARTMENTS Curated Protein Localization Evidence Scores
Description: A multi-component enzymatic machine at the nuclear replication fork, which mediates DNA replication. Includes DNA primase, one or more DNA polymerases, DNA helicases, and other proteins. (Gene Ontology, GO_0043601)
Set type: cellular component
Association: protein-cellular component associations by integrating evidence from manual literature curation
Measurement: association by literature curation

Genes (18):
CHRAC1 POLD3 POLA1 POLE4 POLE2 POLE RPA4 POLE3 RPA2 RPA3 RPA1 PURB PURA MCM3 POLA2 NEXMIF POLD1 POLD2
